# glucose catabolic process

Organism: Rattus norvegicus
Source: Gene Ontology annotations
Aspect: biological process
Evidence codes: IDA direct assay; IEA electronic annotation; IMP mutant phenotype; ISO sequence orthology; ISS sequence or structural similarity

The chemical reactions and pathways resulting in the breakdown of glucose, the aldohexose gluco-hexose.

Genes annotated directly (6):
- Adcy10 (adenylate cyclase 10): involved in, IMP PMID:22998876
- Bad (BCL2-associated agonist of cell death): acts upstream of or within, ISO
- Gck (glucokinase): involved in, ISS; ISO
- Hk2 (hexokinase 2): involved in, IDA PMID:7948023
- Lrp5 (LDL receptor related protein 5): involved in, IEA; ISO
- Pfkfb1 (6-phosphofructo-2-kinase/fructose-2,6-biphosphatase 1): involved in, IMP PMID:16980436

Further genes annotated to more specific terms (18):
Aldoa, Bcl2l13, Eno1, Eno2, Eno3, Foxk1, Foxk2, Gapdh, Gpi, Hk1, Pfkl, Pfkm, Pfkp, Pgam1, Pgam2, Pgk1, Pkm, Tpi1

Identifier: GO:0006007
Synonyms: glucose breakdown; glucose catabolism; glucose degradation
Parent terms: is a glucose metabolic process; is a hexose catabolic process
Child terms with annotated genes: canonical glycolysis (19)
